Cell type: T cell, Ascending aorta
Species: Mus musculus
Database: CellMarker 2.0
Cell Ontology: CL:0000084
Papers: Vascular Smooth Muscle Cell Subpopulations and Neointimal Formation in Mouse Models of Elastin Insufficiency. Arteriosclerosis, thrombosis, and vascular biology 2021 (PMID 34587758)
Tissue: Ascending aorta
Condition: normal

Marker genes (3):
- Cd3g (CD3 antigen, gamma polypeptide): experiment (PMID 34587758)
- Cd8b1 (CD8 subunit beta 1): reported as Cd8b; experiment (PMID 34587758)
- Trbc2 (T cell receptor beta, constant 2): experiment (PMID 34587758)
